# Pfeiffer syndrome

Organism: Homo sapiens
Source: Enrichr library Rare Diseases GeneRIF ARCHS4 Predictions
Set type: genes associated with a disease
Resource: https://www.ncbi.nlm.nih.gov/gene/about-generif

Genes (200):
ABL1, ABR, ACTN1, ADAM33, ADAMTS2, ADAMTS7, ADCY6, ADD1, ADGRA2, AEBP1, ANGPTL2, ANPEP, ANXA6, ARHGAP35, ARHGEF11, ARHGEF17, ARHGEF25, ARHGEF40, ATN1, ATP2B4, ATRN, ATXN7L3, BGN, BMP1, BTBD2,
C1R, C1S, CALD1, CAMTA2, CAVIN1, CCDC80, CD248, CD81, CDC42BPB, CDH11, CHPF2, CIC, CKAP4, CLIP2, COL12A1, COL16A1, COL18A1, COL1A1, COL1A2, COL3A1, COL4A2, COL5A1, COL5A2, COL6A1, COL6A2,
COL6A3, COPZ2, CREB3L1, CTDSP2, CTIF, CYBRD1, CYTH3, DAB2IP, DCHS1, DDR2, DENND5A, DKK3, ECE1, EFEMP2, EHD2, ELN, EMILIN1, EVC, EXT1, FAM168A, FBLN2, FBLN5, FBN1, FKBP10, FLNA,
FN1, FSTL1, GAS6, GNA11, GNAI2, GNB1, GPC1, H6PD, HEG1, HTRA1, IGFBP4, IRAG1, ISLR, ITGA11, JCAD, KANK2, KIRREL1, LAMA2, LAMA4, LAMB1, LAMB2, LAMC1, LAMP1, LASP1, LIMS2,
LOX, LOXL1, LOXL2, LPAR1, LRP1, LRP10, LTBP2, MAP4, MAPK8IP3, MAPKAPK2, MEGF8, MFGE8, MGAT1, MGRN1, MICAL2, MINK1, MMP2, MPRIP, MRC2, MRGPRF, MXRA5, MXRA7, MXRA8, MYH9, MYL9,
MYLK, NACC2, NBL1, NCOR2, NDST1, NEK7, NFATC4, NFE2L1, NFIX, NID1, NUCB1, PARVA, PCOLCE, PDGFRB, PHLDB1, PIP5K1C, PKD1, PLEKHM2, PNPLA6, PODN, POFUT2, PPP1R12C, PPP1R9B, PRKACA, PRRX1,
PTK7, PXDC1, PXDN, RAB11FIP5, RCN3, RPS6KA2, SASH1, SBF1, SCAF1, SCARF2, SDF4, SELENON, SERPINH1, SH3PXD2A, SH3PXD2B, SIRPA, SKI, SLC12A4, SLC38A10, SLIT3, SNX33, SORBS3, SPARC, SPOCK1, SPTAN1,
SSC5D, SYDE1, TAGLN, TAOK2, TBC1D2B, TFE3, THY1, TIMP2, TLN1, TMEM127, TNS1, TNS2, TOM1L2, TPM4, TRAM2, TRIOBP, TSPAN9, TTYH3, VASN, WDTC1, ZBTB47, ZC3H7B, ZCCHC24, ZSWIM8, ZYX
